autonomic nervous system development
Danio rerio, FishEnrichr library Phenotype GeneRIF Predicted zscore

Set type: genes predicted for the term from their co-expression with genes already linked to it

Genes (60):
actl6a alcama ascl1b cacna1ab cdc6 cdt1 cnot8 ctbp1 ctcf ctnna1 ctnnb1 ctnnb2 ddx39ab dkk3a dld dner efnb1 eftud2 epb41l5 esco2 fat1a fez1 gspt1l hcfc1a hdac1
isl1a isl2a kcnh1a kif5aa lfng mnx1 mstnb mtrex ncapd2 ncaph neurog1 nr2e1 otx2b paqr7b prim1 pth1a rac1a rad21a sae1 scrt2 smad5 smarca4a smarcc1a sox11b stmn4
tardbp tnpo2a ttk ube2ib uhrf1 vangl2 vim vsx1 vsx2 znf574
